Organism: Mus musculus
Source: DIANA-TarBase v9

Targets supported by HITS-CLIP (1):
- H1f2 (H1.2 linker histone, cluster member)

microRNA: mmu-miR-369-5p
